Set: Striatonigral Degeneration
Species: Homo sapiens
Database: Harmonizome dataset DisGeNET Gene-Disease Associations
Description: OMIM mapping confirmed by DO. [LS]. (Human Disease Ontology, DOID_4751)
Link: https://www.disgenet.org/browser/0/1/0/C0270733
Set type: disease
Association: gene-disease associations curated from genetic association studies
Measurement: genetic association by data aggregation from genome-wide association and other genetic association studies

Genes (7):
VAC14, PLP1, SNCA, COQ2, PRDX5, PDXP, PTHLH
